snRNA transcription by RNA polymerase II
Caenorhabditis elegans, Gene Ontology annotations

The synthesis of small nuclear RNA (snRNA) from a DNA template by RNA Polymerase II (Pol II), originating at a Pol II promoter.

Identifier: GO:0042795
Synonyms: snRNA transcription from Pol II promoter; snRNA transcription from RNA polymerase II promoter
Parent terms: is a transcription by RNA polymerase II; is a snRNA transcription
Aspect: biological process
Evidence codes: IBA biological aspect of ancestor

Genes annotated directly: involved in, IBA (9):
- snpc-3.1 (snRNA-activating protein complex subunit 3)
- snpc-1.3 (SNAPc (Small Nuclear RNA Activating Complex) homolog)
- snpc-4 (snRNA-activating protein complex subunit 4 homolog)
- snpc-1.2 (SNAPc (Small Nuclear RNA Activating Complex) homolog)
- snpc-1.4 (snRNA-activating protein complex subunit 1)
- snpc-3.4 (snRNA-activating protein complex subunit 3)
- snpc-3.2 (snRNA-activating protein complex subunit 3)
- ell-1 (OCEL domain-containing protein)
- snpc-1.1 (snRNA-activating protein complex subunit 1)
